# positive regulation of natural killer cell mediated cytotoxicity directed against tumor cell target

Organism: Macaca mulatta
Source: Gene Ontology annotations
Aspect: biological process
Evidence codes: IBA biological aspect of ancestor; IEA electronic annotation

Any process that activates or increases the frequency, rate, or extent of natural killer cell mediated cytotoxicity directed against tumor cell target.

Genes annotated directly (1):
- CRTAM (cytotoxic and regulatory T cell molecule): involved in, IBA; IEA

Genes annotated directly: involved in, IEA (6):
IL12A, NECTIN2, LOC714190, IL12B, CD226, PVR

Identifier: GO:0002860
Synonyms: up regulation of natural killer cell mediated cytotoxicity directed against tumor cell target; up-regulation of natural killer cell mediated cytotoxicity directed against tumor cell target; upregulation of natural killer cell mediated cytotoxicity directed against tumor cell target
Parent terms: is a positive regulation of natural killer cell mediated immune response to tumor cell; is a regulation of natural killer cell mediated cytotoxicity directed against tumor cell target; is a positive regulation of natural killer cell mediated cytotoxicity
Regulates: positively regulates natural killer cell mediated cytotoxicity directed against tumor cell target
